# Unilateral Hearing Loss

Organism: Rattus norvegicus
Source: Rat Genome Database disease ontology annotations
Evidence codes: IEP expression pattern; ISO sequence orthology

Partial or complete hearing loss in one ear.

Genes annotated directly (8):
- Nefh (neurofilament heavy chain): disease progression, IEP PMID:27457532
- Scn3a (sodium voltage-gated channel alpha subunit 3): ISO from ClinVar PMID:25741868
- Ptprq (protein tyrosine phosphatase, receptor type, Q): ISO from ClinVar PMID:25741868
- Pax3 (paired box 3): ISO from ClinVar PMID:1347148
- Atp11a (ATPase phospholipid transporting 11A): ISO from ClinVar PMID:25741868
- Lrba (LPS responsive beige-like anchor protein): ISO from ClinVar
- Gjb2 (gap junction protein, beta 2): ISO from ClinVar PMID:12172394
- Hnf1a (HNF1 homeobox A): ISO from ClinVar PMID:25741868

Further genes annotated to more specific terms (1):
Phex

Identifier: DOID:9001767
Synonyms: unilateral deafness
Parent terms: is a Hearing Loss
Child terms with annotated genes: Unilateral Deafness with Delayed Endolymphatic Hydrops (1)
